# PMC8438179-DataSheet1.xlsx-Campto Up CoV NHBE Vs Mock NHBE-Unnamed 1

Organism: Homo sapiens
Source: Enrichr library Rummagene signatures
Set type: gene sets mined from supplementary tables of open-access papers
Resource: https://rummagene.com/

Labelled up (48):
SDC3 CADM1 BAMBI SEPHS2 NEU1 BEX4 ZDHHC11 DYRK3 H3C2 UTP14C H1-2 DUSP1 RSL1D1 PEG3 SMG8 PMAIP1 HSPA2 CD74 RSAD2 LPAR6 GADD45B H3C15 CD24 BTG3 FASTKD5
RRAGA ZNF512B ZDHHC11B MAFB ATF3 UTP14A S100A8 FAM53C PCDH7 TSPAN7 GADD45A GTF2B H2BC5 DPH2 SCAND1 DSP ISG15 PLK2 H3C13 TPP1 RHOB H3C14 CXADR

Study: PMC8438179
